TISSUES Text-mining Tissue Protein Expression Evidence Scores
Organism: Homo sapiens
Source: Harmonizome
gene-tissue co-occurrence scores from text-mining biomedical abstracts

CLEC3A, CLEC2B, CLEC10A (lag phase culture; The culture at the initial growth phase, during which cell number remains relatively constant prior to rapid growth. (BRENDA Tissue and Enzyme Source Ontology, BTO_0001902))
VIM, NADK, SLC6A4, ACHE (ventral nucleus of thalamus; A large group of nuclei lying between the internal medullary lamina and the internal capsule; it includes ventral anterior, ventral intermediate, ventral lateral, ventral medial, ventrobasal and other nuclei, which relay impulses to various specific areas of the cerebral cortex. (BRENDA Tissue and Enzyme Source Ontology, BTO_0002467))
MB, FN1, TP53 (malignant mixed muellerian tumor cell; A rare type of tumor that is a mixture of carcinoma and sarcoma cells. It usually occurs in the uterus. (BRENDA Tissue and Enzyme Source Ontology, BTO_0003691))
NUP107, RTN4, OLIG2, GFAP, FOS (anaplastic oligodendroglioma cell; There are two types of oligodendroglioma: the well-differentiated tumor, which grows relatively slowly and in a defined shape; and the anaplastic oligodendroglioma, which grows much more rapidly and does not have a well-defined shape. Anaplastic oligodendrogliomas are much less common than well-differentiated oligodendrogliomas. (BRENDA Tissue and Enzyme Source Ontology, BTO_0002983))
SCGB3A1, CDH13, RARB, RASSF1 (breast lobe; The 15 to 20 separate portions of the mammary gland that radiate from the central area deep to the nipple like wheel spokes and comprise the body of the mammary gland; each is drained by a single lactiferous duct. (BRENDA Tissue and Enzyme Source Ontology, BTO_0004718))
KLF5, TMPRSS2, AR (nci-h660 cell; Homo sapiens (human) lung; small cell lung cancer cell line, extrapulmonary origin; established from a 63 years adult caucasian male. Morphology: epithelial; cell type: neuroendocrine; Tumor stage E; derived from metastatic site: lymph node. (BRENDA Tissue and Enzyme Source Ontology, BTO_0001970))
PCK2, PCK1, MDH2, MDH1, ZHX2 (juvenile leaf; Distinct from adult leaves, being characterized by particular anatomical traits namely, wax and trichome distribution, presence or absence of epidermal cell types, cell wall shape and biochemistry. The first juvenile leaves are e.g. the embryonic leaves found in the grass kernel (caryopsis). (BRENDA Tissue and Enzyme Source Ontology, BTO_0003147))
HMOX2, TBX18, NKX2-5, HMOX1, PTGDS, PDPN (pulmonary venous myocardium; The pulmonary venous myocardium represents the extension of atrial myocardium into the vascular wall of the pulmonary vein. (BRENDA Tissue and Enzyme Source Ontology, BTO_0004900))
PRB3, TBP, PGF, CSN1S1 (corn ear; The ears are female inflorescences, tightly covered over by several layers of leaves, and so closed-in by them to the stem that they do not show themselves easily until the emergence of the pale yellow silks from the leaf whorl at the end of the ear, e.g. by Zea mays. (BRENDA Tissue and Enzyme Source Ontology, BTO_0005305))
MNT, FTL, FTH1, PTGDS (arachnoid barrier layer; The arachnoid barrier layer is a part of the arachnoid meningeal layer. It is formed by tight junctions between the endothelial cells of cerebral capillaries in the arachnoid mater. (BRENDA Tissue and Enzyme Source Ontology, BTO_0002498))
F9 (seed vessel; The ripened and variously modified walls of a plant ovary. (BRENDA Tissue and Enzyme Source Ontology, BTO_0004209))
CBS (nci-h187 cell; Small cell lung cancer cell line. (BRENDA Tissue and Enzyme Source Ontology, BTO_0003021))
ACAN (medial cuneiform bone; The medial and largest of the three wedge-shaped tarsal bones located medial to the cuboid and between the navicular and the first three metatarsal bones. (BRENDA Tissue and Enzyme Source Ontology, BTO_0002360))
GZMA (tergal gland secretion; Tergal gland secretion contains phagostimulatory sugars and phospholipids that encourage females of the German cockroach feeding and arrest the female in a position favorable for mating to proceed. (BRENDA Tissue and Enzyme Source Ontology, BTO_0003658))
SH3GL1, AMPH, HTT, DNM2, PRF1 (cerebral granule cell; Granule cells found within the layer 4 of cerebral cortex. (BRENDA Tissue and Enzyme Source Ontology, BTO_0004279))
AKT1 (megakaryotic cell line)
TERT (parathyroid gland cancer cell)
TOP2B, BCL2L11, TFRC, TF (nci-h209 cell; Small cell lung cancer cell line. (BRENDA Tissue and Enzyme Source Ontology, BTO_0003020))
THBS1 (umbilical artery endothelial cell line)
ACHE (ventral anterior nucleus of thalamus; A nucleus anteriorly located within the ventral nuclei of the thalamus, posterior to the reticular nucleus, anterior to the ventral lateral nucleus, and lateral and medial to the internal and external medullary laminae, respectively; it is subdivided into magnocellular and principal divisions. (BRENDA Tissue and Enzyme Source Ontology, BTO_0002468))
ABO, NOTCH4 (alveolar cell type i; The flattened cells of the alveolar epithelium, distinguished by their greatly attenuated cytoplasm and paucity of organelles. (BRENDA Tissue and Enzyme Source Ontology, BTO_0000780))
SOD2 (cochlear labyrinth; The part of the membranous labyrinth that includes the perilymphatic space and the cochlear duct. (BRENDA Tissue and Enzyme Source Ontology, BTO_0004686))
REN, ACE (juxtaglomerular tumor cell; A rare benign tumor cell of renal juxtaglomerular cells in young men, causing hyperreninemia. (BRENDA Tissue and Enzyme Source Ontology, BTO_0000663))
CTRL (midgut secretion)
GH1, NOS3, SRC, IL1B, SST (coronary artery endothelial cell line)
NSF, ATP11A, MECOM, KLF10, NOTCH1 (uterine anchor cell; In Caenorhabditis elegans, uterine-vulval connection is established by the activity of a single cell, the anchor cell (AC), that lies at the interface between the ectodermal vulva and the mesodermal uterus. (BRENDA Tissue and Enzyme Source Ontology, BTO_0003085))
RARB, RARS1, IGFBP3, IGF1 (nci-h1703 cell; Non-small cell lung cancer cell line. (BRENDA Tissue and Enzyme Source Ontology, BTO_0003009))
YWHAB, YWHAZ, AGO2, REL, LYZ (hemocyte cell line)
MITF (angiomyolipoma cell line)
SFTPB, CTNNB1, CDH1 (bronchial cancer cell)
